# RNA strand annealing activity

Organism: Homo sapiens
Source: miEAA, miRPathDB GO Molecular function mature

microRNAs (5):
hsa-miR-21-5p, hsa-miR-202-5p, hsa-miR-19a-3p, hsa-miR-130b-3p, hsa-miR-337-3p
